Organism: Homo sapiens
Source: Enrichr library GO Biological Process 2026
Set type: genes annotated to a Gene Ontology biological process
Resource: http://www.geneontology.org/

Genes (24):
FTO, INTS1, INTS10, INTS11, INTS12, INTS13, INTS14, INTS15, INTS2, INTS3, INTS4, INTS5, INTS6, INTS6L, INTS7, INTS8, INTS9, MEPCE, PPP2CA, PPP2R1A, SAGE1, TOE1, TUT1, USB1

Gene list: SnRNA Processing (GO:0016180)
